Gene list: LINC00395
Species: Homo sapiens
Database: Enrichr library lncHUB lncRNA Co-Expression
Set type: genes whose expression correlates most with the named gene across public RNA-seq samples
Resource: https://amp.pharm.mssm.edu/lnchub/

Genes (100):
- ACTRT2 (actin related protein T2)
- ACVR2B (activin A receptor type 2B)
- ANGPTL8 (angiopoietin like 8)
- ANKRD33 (ankyrin repeat domain 33)
- ARID3A (AT-rich interaction domain 3A)
- C5orf47 (chromosome 5 open reading frame 47)
- CAMSAP3 (calmodulin regulated spectrin associated protein family member 3)
- CCDC77 (coiled-coil domain containing 77)
- CETN1 (centrin 1)
- CNBD1 (cyclic nucleotide binding domain containing 1)
- COLEC11 (collectin subfamily member 11)
- COX7B2 (cytochrome c oxidase subunit 7B2)
- CSAG1 (chondrosarcoma associated gene 1)
- CSAG2 (CSAG family member 2)
- CSAG3 (CSAG family member 3)
- CT47A1 (cancer/testis antigen family 47 member A1)
- CT47A10 (cancer/testis antigen family 47 member A10)
- CT47A11 (cancer/testis antigen family 47 member A11)
- CT47A12 (cancer/testis antigen family 47 member A12)
- CT47A2 (cancer/testis antigen family 47 member A2)
- CT47A3 (cancer/testis antigen family 47 member A3)
- CT47A4 (cancer/testis antigen family 47 member A4)
- CT47A5 (cancer/testis antigen family 47 member A5)
- CT47A6 (cancer/testis antigen family 47 member A6)
- CT47A7 (cancer/testis antigen family 47 member A7)
- CT47A8 (cancer/testis antigen family 47 member A8)
- CT47A9 (cancer/testis antigen family 47 member A9)
- DCAF4L2 (DDB1 and CUL4 associated factor 4 like 2)
- DCAF8L2 (DDB1 and CUL4 associated factor 8 like 2)
- DDOST (dolichyl-diphosphooligosaccharide--protein glycosyltransferase non-catalytic subunit)
- DDX4 (DEAD-box helicase 4)
- DDX53 (DEAD-box helicase 53)
- DKKL1 (dickkopf like acrosomal protein 1)
- E2F3 (E2F transcription factor 3)
- EIF2B1 (eukaryotic translation initiation factor 2B subunit alpha)
- ESPL1 (extra spindle pole bodies like 1, separase)
- FAM133A (family with sequence similarity 133 member A)
- FAM9B (family with sequence similarity 9 member B)
- FCGR2B (Fc gamma receptor IIb)
- FGD1 (FYVE, RhoGEF and PH domain containing 1)
- FOXR2 (forkhead box R2)
- GP5 (glycoprotein V platelet)
- GTSF1 (gametocyte specific factor 1)
- H1-7 (H1.7 linker histone)
- HDGFL1 (HDGF like 1)
- HIC2 (HIC ZBTB transcriptional repressor 2)
- HORMAD2 (HORMA domain containing 2)
- IGDCC3 (immunoglobulin superfamily DCC subclass member 3)
- IQCF1 (IQ motif containing F1)
- LUZP4 (leucine zipper protein 4)
- MAGEA10 (MAGE family member A10)
- MAGEA12 (MAGE family member A12)
- MAGEA2 (MAGE family member A2)
- MAGEA2B (MAGE family member A2B)
- MAGEB1 (MAGE family member B1)
- MAGEB16 (MAGE family member B16)
- MAGEB2 (MAGE family member B2)
- MAGEB3 (MAGE family member B3)
- MAGEB6B (MAGE family member B6B)
- MAGEC1 (MAGE family member C1)
- MAGEC2 (MAGE family member C2)
- MAGEC3 (MAGE family member C3)
- MEIKIN (meiotic kinetochore factor)
- METTL21A (methyltransferase 21A, HSPA lysine)
- NAA11 (N-alpha-acetyltransferase 11, NatA catalytic subunit)
- NR6A1 (nuclear receptor subfamily 6 group A member 1)
- OR8G5 (olfactory receptor family 8 subfamily G member 5)
- PAGE2 (PAGE family member 2)
- PAGE2B (PAGE family member 2B)
- PAGE3 (PAGE family member 3)
- PAGE5 (PAGE family member 5)
- PLAGL1 (PLAG1 like zinc finger 1)
- POLR2D (RNA polymerase II subunit D)
- PPP4R3C (protein phosphatase 4 regulatory subunit 3C)
- PRKCSH (PRKCSH beta subunit of glucosidase II)
- RNF17 (ring finger protein 17)
- RPL10L (ribosomal protein L10 like)
- SALL4 (spalt like transcription factor 4)
- SLC9C2 (solute carrier family 9 member C2 (putative))
- SPEM1 (spermatid maturation 1)
- SPINDOC (spindlin interactor and repressor of chromatin binding)
- SPMIP9 (sperm microtubule inner protein 9)
- SSX2 (SSX family member 2)
- SSX2B (SSX family member 2B)
- TBPL2 (TATA-box binding protein like 2)
- TDRD12 (tudor domain containing 12)
- TEX13C (TEX13 family member C)
- TGIF2LX (TGFB induced factor homeobox 2 like X-linked)
- TGIF2LY (TGFB induced factor homeobox 2 like Y-linked)
- TKTL2 (transketolase like 2)
- TPTE (transmembrane phosphatase with tensin homology)
- TSPEAR (thrombospondin type laminin G domain and EAR repeats)
- TUBA3C (tubulin alpha 3c)
- USP26 (ubiquitin specific peptidase 26)
- WDCP (WD repeat and coiled coil containing)
- XKR7 (XK related 7)
- ZBTB39 (zinc finger and BTB domain containing 39)
- ZNF492 (zinc finger protein 492)
- ZNF560 (zinc finger protein 560)
- ZNF728 (zinc finger protein 728)
